Organism: Homo sapiens
Source: DoRothEA, low-confidence levels D and E
Confidence scale: A (highest, curated) to E (lowest, predicted from motifs or co-expression)

Confidence E, positive mode of regulation (491):
AAAS, ABHD8, ABTB1, ACBD4, ACD, ACOT8, ACTR1B, ADCK5, AGAP3, AIP, ANAPC16, ANKRD13B, ANKRD13D, ANKRD23, ANKRD54, ANKS3, AP2A2, AP4M1, APBA3, ARL2, ATG4B, ATRAID, AUP1, B3GAT3, BABAM1,
BAD, BANP, BOD1, BOLA1, BORCS6, BRAT1, BRF1, BRICD5, BTBD2, C11orf68, C12orf57, C15orf40, C15orf61, C19orf25, C19orf44, C19orf53, C1orf35, C1orf50, C1orf52, C1orf56, C22orf39, CBY1, CCDC102A, CCDC12, CCDC174,
CCDC22, CCDC61, CCNYL1, CCS, CDC26, CDC34, CDIPT, CDK10, CDPF1, CENPT, CFAP298, CHCHD1, CHCHD6, CHST12, CIZ1, CLDN15, CLK3, CLTC, CNOT3, COA8, COMMD6, COMMD7, COPA, COPS6, COPS7B,
COPS9, COQ9, CPTP, CREB3, CRELD1, CRTC2, CSNK1A1, CTBP1, CTU1, CUEDC2, CWC15, CXXC1, CZIB, DAXX, DCP1B, DDAH2, DDIT3, DDRGK1, DEDD2, DEF8, DGCR6L, DHPS, DNAJB2, DNAJC19, DNAL4,
DPM3, DPP7, DTNBP1, DTX3, DUT, DXO, EAF1, ECI1, ECSIT, EEF1D, EEPD1, EID2B, EIF3G, ELMOD3, ELOF1, ELP5, EMC9, ENKD1, ENTREP3, EPOR, ERVK3-1, FAM234A, FAM3A, FAM50A, FAM89B,
FASTK, FBXL15, FBXO42, FBXO44, FBXO46, FDX2, FGF17, FHIP2B, FKBP2, FKBP8, FLCN, FLT3LG, FMC1, FXR2, GAS6, GATD1, GDI1, GDPD3, GFER, GKAP1, GNPTG, GNRH1, GPS1, GSDMD, GTF3C5,
HAX1, HDAC10, HDAC5, HDHD3, HEMK2, HEXD, HIKESHI, HINFP, HOXB2, HRAS, HSCB, HSD11B1L, HSD17B1, HSF1, HTRA2, IGHMBP2, IGIP, INF2, ING4, INPP5E, INTS11, INTS15, IRF3, IRF4, ITGAE,
KAT2A, KAT8, KCTD6, KIAA0232, KLC1, KLC2, KLHL17, KPTN, KRABD4, KRT10-AS1, KYAT1, LAMTOR4, LEMD2, LENG1, LIN7B, LMAN2L, LSM10, LYSMD1, MAF1, MAP2K5, MAX, MBD3, MCRIP1, METTL21A, METTL23,
METTL25B, METTL26, MGMT, MIB2, MICA, MICOS10, MIDN, MIGA2, MLLT1, MOB2, MPHOSPH8, MPLKIP, MRGBP, MRPL34, MRPL38, MRPL43, MRPL46, MRPL55, MRPS26, MRPS31, MRPS34, MTG2, MTRFR, MUS81, MYG1,
MYPOP, MZT2B, NAA10, NAALADL1, NAXD, NDUFA13, NDUFB4, NDUFB8, NDUFS7, NDUFS8, NELFA, NELFB, NENF, NFATC4, NFKBIL1, NISCH, NME3, NOL12, NOL3, NOSIP, NPC1L1, NPRL2, NPRL3, NR2C2AP, NRAS,
NRF1, NSMCE1, NT5C3B, NTHL1, NUBP2, NUDT16L1, NUPR1, OAZ1, OCEL1, OGFR, ORAI3, P4HTM, PACS2, PANK4, PARP10, PARP16, PAXX, PCGF1, PCID2, PDCD7, PDRG1, PEF1, PEX6, PFDN5, PHPT1,
PIAS4, PIERCE2, PIGW, PIN1, PLEKHF1, PLEKHH3, PLEKHJ1, PMM2, POLDIP3, POLL, POLR1H, POLR2H, POLRMT, POU6F1, PPP1R16A, PPP2R2D, PPP2R5B, PPP2R5D, PQBP1, PREB, PRR14, PRRT1, PSMC5, PSPN, PTDSS2,
PTOV1, PYGO2, RAB11B, RAD52, RANBP10, RANBP3, RANGRF, RASSF1, RBCK1, RBM10, RBM12, RCE1, REXO4, RFNG, RFXANK, RGL2, RGS12, RING1, RNASEH2C, RNF113A, RNF208, RNF215, RP9, RPL13, RPS19BP1,
RPUSD3, RRAS, RRP8, RSAD1, RTL8A, SAFB, SAFB2, SAT2, SCAMP3, SCNM1, SDHAF1, SELENOH, SELENOW, SERGEF, SERPINB8, SERTAD3, SF3A2, SGMS2, SGSM3, SGTA, SH2B1, SHARPIN, SIPA1, SIRT2, SIRT4,
SIRT6, SIX5, SLC25A5, SLC26A6, SLC27A1, SLC35E2B, SMAP1, SMARCD3, SMG9, SMIM26, SMIM7, SMUG1, SOX12, SPACDR, SPECC1L, SPIN2B, SPINDOC, SPOUT1, SSNA1, STARD3, STK25, STUB1, STX16, STX8, SUGP1,
SVBP, SWI5, SYNGR1, TAB1, TADA3, TAFAZZIN, TBC1D10B, TBC1D17, TBC1D20, TBKBP1, TBX19, TBX6, TCEA2, TCP10L, TECR, TFEB, TFPT, THAP11, THAP4, THAP7, THAP8, THYN1, TIMM29, TJAP1, TMEM11,
TMEM129, TMEM147, TMEM161A, TMEM187, TMEM205, TMEM216, TMEM219, TMEM223, TMEM240, TMEM256, TMEM42, TMEM81, TMEM91, TMEM94, TMUB1, TNFSF12, TP53I13, TPRA1, TRAPPC10, TRAPPC2L, TRAPPC3, TRIM28, TRMT112, TRMU, TSC22D4,
TSNAXIP1, TSSC4, TUBD1, TUBG2, UBAC1, UBALD1, UBE2J2, UBOX5, UBXN6, UCK1, UCKL1, UCN, UNC119, UNC45A, UQCC3, USE1, USF2, USP20, USP21, USP35, VEGFB, VKORC1, VPS26B, VPS28, VPS37D,
VPS4A, VPS72, VRK3, WDR13, WDR83, WDR83OS, WHAMM, XKR8, XRCC1, XYLT2, YPEL3, ZBED8, ZBTB48, ZFAND2B, ZFP2, ZFTRAF1, ZFYVE19, ZNF133, ZNF174, ZNF205, ZNF282, ZNF32, ZNF346, ZNF358, ZNF444,
ZNF511, ZNF512, ZNF517, ZNF524, ZNF576, ZNF581, ZNF638, ZNF688, ZNF691, ZNF692, ZNF74, ZNF768, ZNF775, ZNF835, ZNHIT1, ZSWIM7

Transcription factor: THAP3 (THAP domain containing 3)
